SREBP-SCAP complex
Sus scrofa, Gene Ontology annotations

A protein complex formed by the association of sterol regulatory element binding protein (SREBP) and SREBP-cleavage-activating protein (SCAP) in the ER membrane; in the absence of sterols, the SREBP-SCAP complex is packaged into COPII vesicles and travels to the Golgi apparatus to be processed.

Identifier: GO:0032936
Synonyms: Sre1-Scp1 complex
Parent terms: is a membrane protein complex
Aspect: cellular component
Evidence codes: IBA biological aspect of ancestor; IEA electronic annotation

Genes annotated directly (3):
- SREBF1 (sterol regulatory element binding transcription factor 1): part of, IEA
- SCAP (SREBF chaperone): part of, IBA; IEA
- SREBF2 (sterol regulatory element binding transcription factor 2): part of, IEA
